Organism: Mus musculus
Source: miEAA, miRTarBase mature

microRNAs (1):
mmu-miR-219a-5p

microRNA set: Hes5
